Compound: WAY-301161
Species: Homo sapiens
Database: Probes & Drugs

Targets (8):
- NPC1 (NPC intracellular cholesterol transporter 1): biochemical pActivity 5.35
- MAPK1 (mitogen-activated protein kinase 1): biochemical pActivity 4.6
- RAB9A (RAB9A, member RAS oncogene family): biochemical pActivity 6.15
- SMN1 (survival of motor neuron 1, telomeric): biochemical pActivity 5.15
- MAPT (microtubule associated protein tau): biochemical pActivity 4.85
- RORC (RAR related orphan receptor C): biochemical pActivity 4.47
- TP53 (tumor protein p53): biochemical pActivity 4.7
- LMNA (lamin A/C): biochemical pActivity 4.5
